# retinol O-fatty-acyltransferase activity

Organism: Xenopus laevis
Source: Gene Ontology annotations
Aspect: molecular function
Evidence codes: IEA electronic annotation

Catalysis of the reaction: acyl-CoA + retinol = CoA + retinyl ester.

Genes annotated directly (3):
- dgat1.L (diacylglycerol O-acyltransferase 1 L homeolog): enables, IEA
- dgat2.L (diacylglycerol O-acyltransferase 2 L homeolog): enables, IEA
- dgat2.S (diacylglycerol O-acyltransferase 2 S homeolog): enables, IEA

Identifier: GO:0050252
Parent terms: is a acyltransferase activity, transferring groups other than amino-acyl groups
